Organism: Homo sapiens
Source: Harmonizome dataset GeneRIF Biological Term Annotations
Set type: biological term
Association: gene-biological term associations from literature-supported statements describing functions of genes
Measurement: association by literature curation

Genes (70):
- NPPB (natriuretic peptide B)
- SGK1 (serum/glucocorticoid regulated kinase 1)
- MMP9 (matrix metallopeptidase 9)
- SREBF1 (sterol regulatory element binding transcription factor 1)
- CRP (C-reactive protein)
- KDR (kinase insert domain receptor)
- HMOX1 (heme oxygenase 1)
- ITGB3 (integrin subunit beta 3)
- ADRB2 (adrenoceptor beta 2)
- LPL (lipoprotein lipase)
- CXCR4 (C-X-C motif chemokine receptor 4)
- F2RL2 (coagulation factor II thrombin receptor like 2)
- SERPINE1 (serpin family E member 1)
- DPP4 (dipeptidyl peptidase 4)
- GNB3 (G protein subunit beta 3)
- ABCA1 (ATP binding cassette subfamily A member 1)
- PLA2G5 (phospholipase A2 group V)
- CEBPA (CCAAT enhancer binding protein alpha)
- IL6 (interleukin 6)
- CD40LG (CD40 ligand)
- MOCS2 (molybdenum cofactor synthesis 2)
- HGF (hepatocyte growth factor)
- MTHFR (methylenetetrahydrofolate reductase)
- PON1 (paraoxonase 1)
- ENPP1 (ectonucleotide pyrophosphatase/phosphodiesterase 1)
- MMP3 (matrix metallopeptidase 3)
- LEP (leptin)
- SMURF2 (SMAD specific E3 ubiquitin protein ligase 2)
- FN1 (fibronectin 1)
- SREBF2 (sterol regulatory element binding transcription factor 2)
- IGFBP3 (insulin like growth factor binding protein 3)
- S100B (S100 calcium binding protein B)
- TLR2 (toll like receptor 2)
- LPA (lipoprotein(a))
- FGB (fibrinogen beta chain)
- HIF1A (hypoxia inducible factor 1 subunit alpha)
- APOA1 (apolipoprotein A1)
- ADM2 (adrenomedullin 2)
- PDE4D (phosphodiesterase 4D)
- ALB (albumin)
- ATP1A1 (ATPase Na+/K+ transporting subunit alpha 1)
- TFPI (tissue factor pathway inhibitor)
- CYBA (cytochrome b-245 alpha chain)
- MIF (macrophage migration inhibitory factor)
- APOE (apolipoprotein E)
- SERPINI1 (serpin family I member 1)
- ITGA2 (integrin subunit alpha 2)
- PSMA6 (proteasome 20S subunit alpha 6)
- TGFB1 (transforming growth factor beta 1)
- ACE (angiotensin I converting enzyme)
- IGF1 (insulin like growth factor 1)
- F2RL1 (F2R like trypsin receptor 1)
- AGTR2 (angiotensin II receptor type 2)
- MSRA (methionine sulfoxide reductase A)
- GPER1 (G protein-coupled estrogen receptor 1)
- TLR4 (toll like receptor 4)
- ADD1 (adducin 1)
- CXCL12 (C-X-C motif chemokine ligand 12)
- CCR5 (C-C motif chemokine receptor 5)
- AOC3 (amine oxidase copper containing 3)
- EZH2 (enhancer of zeste 2 polycomb repressive complex 2 subunit)
- FGFR4 (fibroblast growth factor receptor 4)
- TAC1 (tachykinin precursor 1)
- IL4 (interleukin 4)
- F5 (coagulation factor V)
- VEGFA (vascular endothelial growth factor A)
- APOB (apolipoprotein B)
- NOS3 (nitric oxide synthase 3)
- MMP1 (matrix metallopeptidase 1)
- NRG1 (neuregulin 1)

Gene list: ischaemic
